Organism: Homo sapiens
Source: Gene Ontology annotations
Aspect: cellular component
Evidence codes: IEA electronic annotation

Genes annotated directly (1):
- ESPN (espin): located in, IEA

Further genes annotated to more specific terms (177):
ABCG2 ACE2 ACTB ACTN1 ACTN3 ACTR3 ADCY6 ADD3 ADGRV1 AMN ANKRD24 ANKS4B AQP1 AQP8 ATP6V0A4 ATP8B1 B4GALT1 BBS2 CA4 CALB1 CALB2 CAPZA2 CAPZB CD36 CDC14A
CDH23 CDHR2 CDHR5 CEACAM16 CIB2 CLIC1 CLIC5 CLRN1 CLRN2 CLTRN CORO2A CUBN CYBRD1 DCDC2 DCXR DIAPH1 DIAPH3 DNM1L DOCK4 DRD5 ELMOD3 ENPEP EPS8 EPS8L2 ESPNL
EZR FCHSD2 FLII FLNB FOLR1 FSCN2 GNA12 GNA13 GRXCR1 GRXCR2 HOMER2 HSP90AA1 IDO1 IFT20 ITLN1 ITPR3 KCNK1 KNCN KPTN LCTL LHFPL5 LIMA1 LOXHD1 LRP2 MKKS
MME MORN4 MPP1 MTTP MYH10 MYH14 MYH9 MYL12B MYL6 MYO15A MYO15B MYO1A MYO1B MYO1C MYO1D MYO1E MYO3A MYO3B MYO6 MYO7A MYO7B NHERF1 NHERF4 NPPA OSBPL2
PAFAH1B1 PCDH15 PDZD7 PDZK1 PEX19 PIEZO1 PIEZO2 PJVK PKHD1L1 PLB1 PLD2 PLEC PLS1 PRKCI PTPRQ RAC1 RALGDS RDX RHOC RIPOR2 RSPH9 SCART1 SCIN SHANK2 SI
SLC11A2 SLC15A1 SLC17A3 SLC17A4 SLC19A1 SLC20A2 SLC22A12 SLC22A5 SLC26A3 SLC26A4 SLC26A6 SLC27A4 SLC28A1 SLC28A2 SLC28A3 SLC2A2 SLC34A1 SLC34A2 SLC34A3 SLC38A2 SLC3A1 SLC46A1 SLC4A7 SLC5A1 SLC5A6
SLC60A2 SLC6A18 SLC6A19 SLC75A1 SLC7A11 SLC7A9 SLC9A3 SNX5 SOAT2 STRC STRCP1 STX4 TMC1 TMC2 TMPRSS15 TPRN TRIOBP TRPA1 TRPM6 TSPEAR TWF2 USH1C USH2A VCL VEZT
VIL1 WHRN

GO term: cluster of actin-based cell projections
A cell part consisting of multiple, closely packed actin-based cell projections.
Identifier: GO:0098862
Parent terms: is a cellular anatomical structure
Child terms with annotated genes: brush border (111); stereocilium bundle (74)
